mRNA 5'-UTR binding
Homo sapiens, Harmonizome dataset GO Molecular Function Annotations 2025

Interacting selectively and non-covalently with the 5' untranslated region of an mRNA molecule. (Gene Ontology, GO_0048027)

Link: http://amigo.geneontology.org/amigo/term/GO:0048027
Set type: molecular function
Association: gene-molecular function associations from curated gene annotations
Measurement: association by literature curation

Genes (23):
LARP1, CCT5, FMR1, DHX36, RPS13, RPS14, DDX3X, RSL1D1, RPL41, RPS3A, MYH10, UTP23, IGF2BP1, SHMT1, LARP6, RPL26, IGF2BP2, IGF2BP3, DNAJC5, GNL3, RPS7, SYNCRIP, RPL5
